DFFB (Homo sapiens): relations recorded in curated interaction databases

DFFB interacts with APP (BioGRID) [PMID 21832049]; BMI1 (IntAct) [PMID 20601937]; CAND1 (BioGRID) [PMID 21145461]; CD8B (BIND) [PMID 15980863]; CIDEB (BioGRID/HPRD) [PMID 10619428]; COPS5 (BioGRID) [PMID 21145461]; CUL1 (BioGRID) [PMID 21145461]; CUL2 (BioGRID) [PMID 21145461]; CUL5 (BioGRID) [PMID 21145461]; DFFA (IntAct/BioGRID/HPRD) [PMID 9108473, 10527860, 11371636, 15572351, 17353931, 19882353 and 4 more]; H1-0 (IntAct) [PMID 19882353]; H1-1 (IntAct) [PMID 19882353]; H1-3 (IntAct) [PMID 19882353]; H1-5 (IntAct) [PMID 19882353]; HNRNPH1 (BioGRID) [PMID 26760575]; HNRNPL (BioGRID) [PMID 28611215]; LRRC15 (IntAct/BioGRID) [PMID 28514442, 33961781]; LRRK2 (IntAct) [PMID 24947832]; MAGOH (IntAct/BioGRID) [PMID 26186194, 28514442, 33961781]; MARCKS (BioGRID) [PMID 22939629]; NEDD8 (BioGRID) [PMID 21145461]; NEFH (IntAct/BioGRID) [PMID 28514442]; NUBP1 (BioGRID) [PMID 22939629]; PARP2 (IntAct) [PMID 21812934]; PDPK1 (BioGRID) [PMID 36736316].
DFFB interacts with PIP4P1 (BioGRID) [PMID 33961781]; PKN2 (IntAct/BioGRID) [PMID 28514442, 33961781]; PRKACB (IntAct/BioGRID) [PMID 28514442, 33961781]; PRKN (BioGRID) [PMID 35256949]; PTPN13 (IntAct/BioGRID) [PMID 28514442, 33961781]; TOP2A (BioGRID/HPRD) [PMID 10959840]; TRMT61B (BioGRID) [PMID 33961781]; UBB (IntAct/BioGRID) [PMID 28514442, 33961781]; VIM (IntAct/BioGRID) [PMID 30021884]; ZAP70 (BIND) [PMID 15696170].
DFFB is in a complex with DFFA (IntAct) [PMID 14681455, 19944011, 22727028].